# Parkinson's disease 7

Organism: Rattus norvegicus
Source: Rat Genome Database disease ontology annotations
Evidence codes: ISO sequence orthology; ISS sequence or structural similarity

An early-onset Parkinson's disease that has material basis in homozygous or compound heterozygous mutation in the PARK7 gene on chromosome 1p36.

Genes annotated directly (1):
- Park7 (Parkinsonism associated deglycase): ISO from OMIM; ISO from ClinVar PMID:12446870; ISO from CTD PMID:28348719; 1 more

Identifier: DOID:0060370
Synonyms: autosomal recessive early-onset Parkinson's disease 7; autosomal recessive early-onset Parkinson disease 7; PARK7; PARK7-RELATED DISORDERS; Parkinson disease 7
Parent terms: is a autosomal recessive disease; is a early-onset Parkinson's disease
